# glioblastoma

Organism: Xenopus laevis
Source: Alliance of Genome Resources disease annotations
Evidence codes: IEA electronic annotation

A malignant astrocytoma characterized by the presence of small areas of necrotizing tissue that is surrounded by anaplastic cells as well as the presence of hyperplastic blood vessels, and that has material basis in abnormally proliferating cells derives from multiple cell types including astrocytes and oligondroctyes.

Associated genes (90):
- cbx7.S (chromobox 7 S homeolog): marker via orthology, IEA based on CBX7 (Hsa)
- adgrl4.L (adhesion G protein-coupled receptor L4 L homeolog): marker via orthology, IEA based on ADGRL4 (Hsa)
- fabp7.L (fatty acid binding protein 7, brain L homeolog): marker via orthology, IEA based on FABP7 (Hsa)
- rpl5.L (ribosomal protein L5 L homeolog): implicated via orthology, IEA based on RPL5 (Hsa)
- ctsb.L (cathepsin B L homeolog): marker via orthology, IEA based on CTSB (Hsa)
- nfkbia.L (NFKB inhibitor alpha L homeolog): implicated via orthology, IEA based on NFKBIA (Hsa)
- cdk6.S (cyclin-dependent kinase 6 S homeolog): marker via orthology, IEA based on CDK6 (Hsa)
- actr3.L (ARP3 actin-related protein 3 homolog L homeolog): marker via orthology, IEA based on ACTR3 (Hsa)
- hras.L (HRas proto-oncogene, GTPase L homeolog): marker via orthology, IEA based on HRAS (Hsa)
- ezh2.L (enhancer of zeste 2 polycomb repressive complex 2 subunit L homeolog): implicated via orthology, IEA based on EZH2 (Hsa)
- ptn.S (pleiotrophin S homeolog): marker via orthology, IEA based on PTN (Hsa)
- cbx8.S (chromobox 8 S homeolog): marker via orthology, IEA based on CBX8 (Hsa)
- lztr1.S (leucine zipper like post translational regulator 1 S homeolog): implicated via orthology, IEA based on LZTR1 (Hsa)
- atrx.S (ATRX chromatin remodeler S homeolog): marker via orthology, IEA based on ATRX (Hsa)
- lztr1.L (leucine zipper like post translational regulator 1 L homeolog): implicated via orthology, IEA based on LZTR1 (Hsa)
- mmp7.L (matrix metallopeptidase 7 L homeolog): marker via orthology, IEA based on MMP7 (Hsa)
- rpl5.S (ribosomal protein L5 S homeolog): implicated via orthology, IEA based on RPL5 (Hsa)
- cdk4.S (cyclin-dependent kinase 4 S homeolog): implicated via orthology, IEA based on CDK4 (Hsa)
- arrb2.S (arrestin beta 2 S homeolog): implicated via orthology, IEA based on ARRB2 (Hsa)
- cbx6.S (chromobox 6 S homeolog): marker via orthology, IEA based on CBX6 (Hsa)
- tnc.L (tenascin C L homeolog): marker via orthology, IEA based on TNC (Hsa)
- idh1.L (isocitrate dehydrogenase 1 (NADP+) L homeolog): implicated via orthology, IEA based on IDH1 (Hsa)
- cbx8.L (chromobox 8 L homeolog): marker via orthology, IEA based on CBX8 (Hsa)
- cpe.L (carboxypeptidase E L homeolog): marker via orthology, IEA based on CPE (Hsa)
- krasl.S (KRAS proto-oncogene, GTPase like S homeolog): marker via orthology, IEA based on KRAS (Hsa)
- adgrb1.S (adhesion G protein-coupled receptor B1 S homeolog): marker via orthology, IEA based on ADGRB1 (Hsa)
- pdgfb.S (platelet derived growth factor subunit B S homeolog): implicated via orthology, IEA based on PDGFB (Hsa)
- mgmt.L (O-6-methylguanine-DNA methyltransferase L homeolog): implicated via orthology, IEA based on MGMT (Hsa)
- xrcc1.L (X-ray repair complementing defective repair in Chinese hamster cells 1 L homeolog): implicated via orthology, IEA based on XRCC1 (Hsa)
- e2f1.L (E2F transcription factor 1 L homeolog): marker via orthology, IEA based on E2F1 (Hsa)
- chaf1b.L (chromatin assembly factor 1 subunit B L homeolog): marker via orthology, IEA based on CHAF1B (Hsa)
- ndrg4.S (NDRG family member 4 S homeolog): marker via orthology, IEA based on NDRG4 (Hsa)
- rpl35a.S (ribosomal protein L35a S homeolog): marker via orthology, IEA based on RPL35A (Hsa)
- mdm2.L (MDM2 proto-oncogene L homeolog): implicated via orthology, IEA based on MDM2 (Hsa)
- cdk6.L (cyclin-dependent kinase 6 L homeolog): marker via orthology, IEA based on CDK6 (Hsa)
- kcnc2.L (potassium channel, voltage gated Shaw related subfamily C, member 2 L homeolog): marker via orthology, IEA based on KCNC2 (Hsa)
- cbx7.L (chromobox 7 L homeolog): marker via orthology, IEA based on CBX7 (Hsa)
- pik3cb.S (phosphatidylinositol-4,5-bisphosphate 3-kinase catalytic subunit beta S homeolog): marker via orthology, IEA based on PIK3CB (Hsa) | implicated via orthology, IEA based on PIK3CB (Hsa)
- kdr.S (kinase insert domain receptor S homeolog): implicated via orthology, IEA based on KDR (Hsa)
- ptgs1.S (prostaglandin-endoperoxide synthase 1 S homeolog): marker via orthology, IEA based on PTGS1 (Hsa)
- rpl35a.L (ribosomal protein L35a L homeolog): marker via orthology, IEA based on RPL35A (Hsa)
- atrx.L (ATRX chromatin remodeler L homeolog): marker via orthology, IEA based on ATRX (Hsa)
- pdgfrb.S (platelet-derived growth factor receptor, beta polypeptide S homeolog): implicated via orthology, IEA based on PDGFRB (Hsa)
- ndrg4.L (NDRG family member 4 L homeolog): marker via orthology, IEA based on NDRG4 (Hsa)
- cbx6.L (chromobox 6 L homeolog): marker via orthology, IEA based on CBX6 (Hsa)
- krasl.L (KRAS proto-oncogene, GTPase like L homeolog): marker via orthology, IEA based on KRAS (Hsa)
- heatr1.S (HEAT repeat containing 1 S homeolog): marker via orthology, IEA based on HEATR1 (Hsa)
- adgrl4.S (adhesion G protein-coupled receptor L4 S homeolog): marker via orthology, IEA based on ADGRL4 (Hsa)
- slc7a5.L (solute carrier family 7 member 5 L homeolog): marker via orthology, IEA based on SLC7A5 (Hsa)
- slc7a5.S (solute carrier family 7 member 5 S homeolog): marker via orthology, IEA based on SLC7A5 (Hsa)
- ptprb.S (protein tyrosine phosphatase, receptor type B S homeolog): marker via orthology, IEA based on PTPRB (Hsa)
- kdr.L (kinase insert domain receptor L homeolog): implicated via orthology, IEA based on KDR (Hsa)
- becn1.L (beclin 1, autophagy related L homeolog): marker via orthology, IEA based on BECN1 (Hsa)
- xrcc1.S (X-ray repair complementing defective repair in Chinese hamster cells 1 S homeolog): implicated via orthology, IEA based on XRCC1 (Hsa)
- mmp9.2.S (matrix metallopeptidase 9 gene 2 S homeolog): marker via orthology, IEA based on MMP9 (Hsa)
- stat3.L (signal transducer and activator of transcription 3 gene 1 L homeolog): marker via orthology, IEA based on STAT3 (Hsa)
- mgmt.S (O-6-methylguanine-DNA methyltransferase S homeolog): implicated via orthology, IEA based on MGMT (Hsa)
- actr3.S (ARP3 actin-related protein 3 homolog S homeolog): marker via orthology, IEA based on ACTR3 (Hsa)
- brd7.L (bromodomain containing 7 L homeolog): marker via orthology, IEA based on BRD7 (Hsa)
- ctsb.S (cathepsin B S homeolog): marker via orthology, IEA based on CTSB (Hsa)
- pdgfb.L (platelet derived growth factor subunit B L homeolog): implicated via orthology, IEA based on PDGFB (Hsa)
- cpe.S (carboxypeptidase E S homeolog): marker via orthology, IEA based on CPE (Hsa)
- mdm2.S (MDM2 proto-oncogene S homeolog): implicated via orthology, IEA based on MDM2 (Hsa)
- tnc.S (tenascin C S homeolog): marker via orthology, IEA based on TNC (Hsa)
- idh1.S (isocitrate dehydrogenase 1 (NADP+) S homeolog): implicated via orthology, IEA based on IDH1 (Hsa)
- map1lc3a.L (microtubule associated protein 1 light chain 3 alpha L homeolog): implicated via orthology, IEA based on MAP1LC3A (Hsa)
- mmp9.S (matrix metallopeptidase 9 gene 1 S homeolog): marker via orthology, IEA based on MMP9 (Hsa)
- ptgs2.L (prostaglandin-endoperoxide synthase 2 L homeolog): marker via orthology, IEA based on PTGS2 (Hsa)
- aspm.L (abnormal spindle microtubule assembly L homeolog): marker via orthology, IEA based on ASPM (Hsa)
- rb1.S (retinoblastoma 1 S homeolog): implicated via orthology, IEA based on RB1 (Hsa)
- kcnc2.S (potassium channel, voltage gated Shaw related subfamily C, member 2 S homeolog): marker via orthology, IEA based on KCNC2 (Hsa)
- fxn.L (frataxin L homeolog): implicated via orthology, IEA based on FXN (Hsa)
- l1cam.S (L1 cell adhesion molecule S homeolog): marker via orthology, IEA based on L1CAM (Hsa)
- adgrb1.L (adhesion G protein-coupled receptor B1 L homeolog): marker via orthology, IEA based on ADGRB1 (Hsa)
- pik3cb.L (phosphatidylinositol-4,5-bisphosphate 3-kinase catalytic subunit beta L homeolog): marker via orthology, IEA based on PIK3CB (Hsa) | implicated via orthology, IEA based on PIK3CB (Hsa)
- e2f1.S (E2F transcription factor 1 S homeolog): marker via orthology, IEA based on E2F1 (Hsa)
- ptn.L (pleiotrophin L homeolog): marker via orthology, IEA based on PTN (Hsa)
- nfkbia.S (NFKB inhibitor alpha S homeolog): implicated via orthology, IEA based on NFKBIA (Hsa)
- enpp1.L (ectonucleotide pyrophosphatase/phosphodiesterase 1 L homeolog): marker via orthology, IEA based on ENPP1 (Hsa)
- mmp7.S (matrix metallopeptidase 7 S homeolog): marker via orthology, IEA based on MMP7 (Hsa)
- map1lc3a.S (microtubule associated protein 1 light chain 3 alpha S homeolog): implicated via orthology, IEA based on MAP1LC3A (Hsa)
- nras.L (neuroblastoma RAS viral (v-ras) oncogene homolog L homeolog): implicated via orthology, IEA based on NRAS (Hsa)
- ezh2.S (enhancer of zeste 2 polycomb repressive complex 2 subunit S homeolog): implicated via orthology, IEA based on EZH2 (Hsa)
- ptgs2.S (prostaglandin-endoperoxide synthase 2S homeolog): marker via orthology, IEA based on PTGS2 (Hsa)
- arrb2.L (arrestin beta 2 L homeolog): implicated via orthology, IEA based on ARRB2 (Hsa)
- egf.L (epidermal growth factor L homeolog): implicated via orthology, IEA based on EGF (Hsa)
- ptprb.L (protein tyrosine phosphatase, receptor type B L homeolog): marker via orthology, IEA based on PTPRB (Hsa)
- mmp9.2.L (matrix metallopeptidase 9 gene 2 L homeolog): marker via orthology, IEA based on MMP9 (Hsa)
- mmp2.S (matrix metallopeptidase 2 S homeolog): marker via orthology, IEA based on MMP2 (Hsa)
- ctsh.L (cathepsin H L homeolog): marker via orthology, IEA based on CTSH (Hsa)

Further genes annotated to more specific terms (10):
ncam1.S eef2.2.S eef2.L lrrc32.2.L ncam1.L lrrc32.S sufu.L lrrc32.L eef2.S sufu.S

Identifier: DOID:3068
Synonyms: adult glioblastoma multiforme; GBM; glioblastoma multiforme; glioblastomas; grade IV adult astrocytic tumor; grade IV astrocytoma
Parent terms: is a malignant astrocytoma
Child terms with annotated genes: glioblastoma proneural subtype (1); brain glioblastoma multiforme (10)
